Gene-disease associations from all sources, text mining included, DisGeNET
Organism: Homo sapiens
Each line gives the genes, then the name.

NKX2-5 -> SCLERODERMA, PULMONARY
SOST -> SCLEROSTEOSIS 1
LRP4 -> SCLEROSTEOSIS 2
SCN8A, SCN1A -> SCN8A-related epilepsy with encephalopathy
ADGRG6, MAPK7, LBX1-AS1, CHL1-AS2, MIR4300HG -> SCOLIOSIS, IDIOPATHIC, SUSCEPTIBILITY TO, 1 (finding)
NSMCE2 -> SECKEL SYNDROME 10
RBBP8, PCNT -> SECKEL SYNDROME 2
CENPJ -> SECKEL SYNDROME 4
CEP152, CENPJ -> SECKEL SYNDROME 5
CEP63 -> SECKEL SYNDROME 6
NIN -> SECKEL SYNDROME 7
DNA2 -> SECKEL SYNDROME 8
TRAIP -> SECKEL SYNDROME 9
ATP6 -> SEIZURES AND LACTIC ACIDOSIS
PRRT2, BFIC2, BFIS4 -> SEIZURES, BENIGN FAMILIAL INFANTILE, 2
SCN2A, KCNQ2, BFIC2, BFIS4 -> SEIZURES, BENIGN FAMILIAL INFANTILE, 3
SCN8A, KCNQ3 -> SEIZURES, BENIGN FAMILIAL INFANTILE, 5
CHRNA2 -> SEIZURES, BENIGN FAMILIAL INFANTILE, 6
KCNQ2 -> SEIZURES, BENIGN FAMILIAL NEONATAL, 1
KCNQ2 -> SEIZURES, BENIGN FAMILIAL NEONATAL, 1, AND/OR MYOKYMIA
DIAPH1 -> SEIZURES, CORTICAL BLINDNESS, AND MICROCEPHALY SYNDROME
EXT2 -> SEIZURES, SCOLIOSIS, AND MACROCEPHALY SYNDROME
NPHP4, TMEM218 -> SENIOR-LOKEN SYNDROME 4
CEP290, TMEM218 -> SENIOR-LOKEN SYNDROME 6
SDCCAG8, TMEM218 -> SENIOR-LOKEN SYNDROME 7
WDR19 -> SENIOR-LOKEN SYNDROME 8
TRAF3IP1 -> SENIOR-LOKEN SYNDROME 9
TRNQ -> SENSORINEURAL DEAFNESS AND MIGRAINE
TPK1 -> SERUM CHLORIDE ION TESTS
RNF43, TSPOAP1-AS1 -> SESSILE SERRATED POLYPOSIS CANCER SYNDROME
FGFR3 -> SEVERE ACHONDRODYSPLASIA WITH DEVELOPMENTAL DELAY AND ACANTHOSIS NIGRICANS
DCLRE1C, DCLRE1A -> SEVERE COMBINED IMMUNODEFICIENCY, ATHABASKAN-TYPE
RAG1, RAG2 -> SEVERE COMBINED IMMUNODEFICIENCY, B CELL-NEGATIVE
DCLRE1C -> SEVERE COMBINED IMMUNODEFICIENCY, PARTIAL
ASXL2 -> SHASHI-PENA SYNDROME
KCNQ1, KCNH2, KCNJ2 -> SHORT QT SYNDROME 2 (disorder)
CRIPT -> SHORT STATURE WITH MICROCEPHALY AND DISTINCTIVE FACIES
NPR2, GH1, IHH -> SHORT STATURE WITH NONSPECIFIC SKELETAL ABNORMALITIES
GSC, MAT1A, SAMHD1 -> SHORT STATURE, AUDITORY CANAL ATRESIA, MANDIBULAR HYPOPLASIA, SKELETAL ABNORMALITIES
PRMT7 -> SHORT STATURE, BRACHYDACTYLY, INTELLECTUAL DEVELOPMENTAL DISABILITY, AND SEIZURES
